Organism: Danio rerio
Source: Gene Ontology annotations
Aspect: biological process
Evidence codes: IBA biological aspect of ancestor

Genes annotated directly (1):
- ralgps1 (Ral GEF with PH domain and SH3 binding motif 1): involved in, IBA

GO term: regulation of Ral protein signal transduction
Any process that modulates the frequency, rate or extent of Ral protein signal transduction.
Identifier: GO:0032485
Parent terms: is a regulation of small GTPase mediated signal transduction
Regulates: regulates Ral protein signal transduction
